Cardiac hypertrophy
Rattus norvegicus, miEAA, MNDR precursor

microRNAs (21):
rno-mir-1, rno-mir-10a, rno-mir-125b-1, rno-mir-125b-2, rno-mir-132, rno-mir-133a, rno-mir-150, rno-mir-195, rno-mir-199a, rno-mir-208a, rno-mir-208b, rno-mir-21, rno-mir-212, rno-mir-22, rno-mir-221, rno-mir-23a, rno-mir-27b, rno-mir-331, rno-mir-3596b, rno-mir-451, rno-mir-499
